# Uterine_Kitahara02_50genes

Organism: Homo sapiens
Source: GeneSigDB
Tissue: Uterine
Study organism: Human
Platform: Custom cDNA Array
Source paper: PMID 12082545, Table2b1

Table 2. Genes Showing Different Expression Between CR (Complete Response) and NC (No Change) Groups; B. Genes Showing Relatively Higher Expression in Radioresistant Carcinoma Cells than in Radiosensitive Cells 
Category 
 U  indicates Mann- Whitney statistics. CR/NC  difference ratio between median expression values for each group. P  permutational P value. Genes used for calculating predictive scores are noted in bold type.

Genes (34):
AASDHPPT, API5, BAK1, BGN, CAMK2G, CBFA2T3, CCL20, CCR1, CDHR1, CHGB, CHRM3, COL1A1, CREM, DCX, DDX1, DIAPH3, DKC1, EIF4A1, GOLIM4, HLA-DQA1, ISG15, LDHA, NELFA, NEO1, NSD2,
PARN, PDIA4, PRSS8, PSMC2, SLC7A1, SMARCC1, TPI1, UROS, XRCC5
